neurotransmitter receptor transport postsynaptic membrane to endosome
Homo sapiens, Gene Ontology annotations

Vesicle-mediated transport of a neurotransmitter receptor complex from the postsynaptic membrane to the postsynaptic early endosome.

Identifier: GO:0098968
Parent terms: is a vesicle-mediated transport; is a receptor localization to synapse
Aspect: biological process
Evidence codes: IEA electronic annotation

Genes annotated directly (2):
- MKLN1 (muskelin 1): involved in, IEA
- RAB4A (RAB4A, member RAS oncogene family): involved in, IEA
